# Laryngeal carcinoma

Organism: Homo sapiens
Source: miEAA, MNDR precursor

microRNAs (12):
hsa-let-7c, hsa-mir-106b, hsa-mir-125a, hsa-mir-16-1, hsa-mir-195, hsa-mir-205, hsa-mir-21, hsa-mir-23a, hsa-mir-26b, hsa-mir-27a, hsa-mir-34a, hsa-mir-503
